Organism: Mus musculus
Source: Gene Ontology annotations
Aspect: biological process
Evidence codes: IEA electronic annotation; IMP mutant phenotype; ISO sequence orthology; ISS sequence or structural similarity

Genes annotated directly (6):
- Dab2ip (disabled 2 interacting protein): involved in, IMP PMID:19033661
- Kdr (kinase insert domain protein receptor): involved in, ISS; IEA; ISO
- Pdcd6 (programmed cell death 6): involved in, ISS; IEA; ISO
- Slc31a1 (solute carrier family 31, member 1): involved in, ISS; IEA; ISO
- Vegfa: involved in, IEA; ISO
- Clec14a (C-type lectin domain family 14, member a): acts upstream of or within negative effect, IMP (occurs in endothelial cell) PMID:27991863 | involved in, IEA

GO term: vascular endothelial growth factor receptor-2 signaling pathway
The series of molecular signals initiated by a ligand binding to a vascular endothelial growth factor receptor-2 (VEGFR-2) on the surface of a target cell, and ending with the regulation of a downstream cellular process, e.g. transcription.
Identifier: GO:0036324
Synonyms: FLK-1 signaling pathway; KDR signaling pathway; VEGFR-2 signaling pathway; VEGFR2 signaling pathway
Parent terms: is a vascular endothelial growth factor receptor signaling pathway
